SRY (Homo sapiens): relations recorded in MSigDB transcription factor motif sets

SRY controls expression of ABCA6; ABLIM1; ACVR2A; ADGRF1; ADGRL2; AKR1A1; AKR1E2; ALDH1A2; ANGPT1; ANK3; ANKS1B; AP1G2; AP4M1; APBA1; ARHGAP15; ARID4B; ASCL2; ATF7; ATF7IP; ATP1A4; ATP2A2; ATXN1; ATXN7L2; B3GALT2; BAMBI.
SRY controls expression of BARHL2; BCL9; BEND5; BNC2; C12orf50; C1orf21; C1orf43; C21orf91; CA14; CACNA1E; CADM1; CAMK1G; CASC2; CBFA2T2; CCDC89; CCDC92; CCN1; CCNJ; CD36; CDC42EP3; CDH9; CDK17; CDKN1C; CDKN2C; CFL2.
SRY controls expression of CHD1; CHN1; CILK1; CKAP4; CLC; CLDN18; CLEC1B; CLEC4D; CLIP2; CLSTN1; COMMD3; CPEB3; CPNE1; CREBL2; CRH; CRTC2; CRY2; CSAD; CSDE1; CSNK1A1L; CSRNP2; CSRNP3; CSRP3; CTLA4; CTNNA3.
SRY controls expression of CTNNB1; CTSK; CTTNBP2NL; CXCL17; CYP26A1; DAB1; DCHS1; DDIT4; DDX6; DEDD; DFFB; DHRS3; DHX40; DIP2B; DLG2; DLL1; DNAJC22; DPYSL4; DTNA; DUSP5; DUSP6; E2F1; EBF1; EBF2; EFNA1.
SRY controls expression of EFNA4; EGR2; EHF; EIF4G2; ELAVL2; ELAVL4; ELF5; EMCN; EMSY; EMX2; EN2; ENTPD1; EPHA7; ESRRG; F11R; FAM107B; FAM53B; FAM76A; FBN2; FCHSD2; FGF9; FGFR2; FIRRM; FKBP2; FN1.
SRY controls expression of FOXB1; FOXO4; FOXP2; FSBP; FST; G3BP2; GAB2; GABARAPL1; GATA2; GFRA1; GGPS1; GLB1L3; GNAO1; GNAQ; GNL2; GRAP; GRIN2B; GRK5; H3-3A; HABP2; HECTD2; HESX1; HEXIM1; HEY1; HLX.
SRY controls expression of HMGN2; HNF1A; HOXB5; HOXC4; HOXC6; HOXC8; HOXD10; HS3ST1; HSD11B1; HTR3B; IER3; IFIH1; IKZF2; IL5RA; ING4; INHBA; INSRR; JADE3; JAML; JMJD1C; KANSL1L; KAT14; KAT6A; KBTBD2; KCNA1.
SRY controls expression of KCNN2; KCNQ1DN; KERA; KIRREL1; KLF3; KLF3-AS1; KLF7; KLHL13; KLHL41; KMT2A; KRT13; KTN1; KYAT1; LALBA; LAMC2; LBX1; LDB1; LEMD1; LGI1; LHX9; LINC01465; LINC03122; LMO3; LMO4; LRCH2.
SRY controls expression of LRP1; LRP5; LRP6; LRRN1; LYST; MAB21L1; MAB21L3; MACO1; MACROH2A1; MAGI3; MAML1; MAML2; MAML3; MAP1B; MARCHF5; MARCKSL1; MBNL2; MCM7; MDGA1; MED8; METTL18; MGAT4C; MID2; MITF; MLLT3.
SRY controls expression of MOBP; MORN4; MPZ; MPZL2; MRC2; MSI2; MTCL2; MTX1; MXI1; MYLK; MYO18A; NABP2; NANOS1; NAV3; NBL1; NCAM1; NDNF; NDP; NECTIN1; NFE2L1; NFIA; NFIB; NFIX; NFKBIE; NIPBL.
SRY controls expression of NKX2-2; NMNAT2; NOS1AP; NOX4; NPVF; NR4A1; NRAS; NREP; NRN1L; NRP1; NSF; NTF3; NTS; NUDT11; OLFM1; OLFML3; OPCML; OTUD7B; PAK1; PAK3; PALMD; PALS2; PAX6; PCF11; PDCD4.
SRY controls expression of PDE3B; PDE6C; PDZRN4; PELI2; PET117; PHF21A; PIAS1; PIK3C2A; PIK3CD; PIK3CG; PIK3R1; PLEKHA5; PLEKHS1; PLPP3; PLXDC2; PLXNA2; PNLIPRP2; PNPLA2; POU3F4; POU4F1; PPM1D; PPP2R2B; PREX2; PRKAG1; PRMT3.
SRY controls expression of PRMT6; PRMT8; PRRX1; PSMA8; PTGFRN; PTGR3; PTN; PUM1; PURA; QKI; RAB6A; RALGPS2; RAPGEF5; RASSF8; RBBP4; RBFOX1; RBFOX2; RBM4; RBM8A; RBP3; RCN1; RELT; RFX4; RHOBTB1; RHOXF2.
SRY controls expression of RNF214; RNF220; RNF43; RPUSD4; RTL9; S1PR1; SALL3; SATB1; SCRT2; SELENBP1; SEMA4G; SEMA6C; SESN2; SGIP1; SH3D21; SH3GLB1; SIX4; SKIDA1; SLC12A8; SLC13A1; SLC26A9; SLC38A4; SLC7A1; SLITRK2; SMAD3.
SRY controls expression of SORBS1; SORL1; SORT1; SOX2; SOX5; SOX6; SP1; SP8; SPON1; SREK1; SRGN; SRSF7; ST6GALNAC5; ST8SIA1; STAG2; STC1; STMN1; TACSTD2; TAL1; TBX5; TBX6; TCF15; TCF4; TCF7L2; TCP11L2.
SRY controls expression of TDRD5; TEAD1; TEAD4; TECTA; TFAP2B; TFAP4; TGFB3; THBS3; TIAL1; TIAM1; TM9SF3; TMEM179; TMEM196; TMEM50A; TNFRSF19; TNKS2; TNRC6A; TPH2; TRIM8; TSC22D3; TSEN15; UBR5; UCK2; ULK1; USF1.
SRY controls expression of USP32; USP44; VCPKMT; VDR; VPS13B; WASL; WBP1L; XKRX; YBX1; YPEL4; YWHAG; ZBED10P; ZBTB18; ZBTB37; ZBTB8OS; ZC3H6; ZEB2; ZFYVE1; ZIC2; ZMYM2; ZNF362; ZNF385B; ZNF436; ZNF644; ZNF646.
SRY controls expression of ZNF664; ZNF668; ZNF711; ZZZ3.